Organism: Xenopus tropicalis
Source: Gene Ontology annotations
Aspect: molecular function
Evidence codes: IEA electronic annotation; ISS sequence or structural similarity

Genes annotated directly (1):
- hsd11b1l (hydroxysteroid (11-beta) dehydrogenase 1-like): enables, ISS; IEA

GO term: cortisol dehydrogenase (NADP+) activity
Catalysis of the reaction: cortisol + NADP+ = cortisone + NADPH + H+.
Identifier: GO:0102196
Parent terms: is a 11-beta-hydroxysteroid dehydrogenase (NADP+) activity
